phosphate ion transport (GO:0006817)
Rattus norvegicus, miEAA, GO Annotations indirect mature

microRNAs (2):
- rno-miR-327
- rno-miR-7a-5p
